Organism: Homo sapiens
Source: DSigDB
Evidence: approved drug, ChEMBL activity

Targets (6):
- CYP1A2 (cytochrome P450 family 1 subfamily A member 2): AC50 3162.28 nM; AC50 1000.0 nM
- CYP2C19 (cytochrome P450 family 2 subfamily C member 19): Potency 316.2 nM; Potency 794.3 nM; AC50 794.33 nM; AC50 316.23 nM
- CYP2D6 (cytochrome P450 family 2 subfamily D member 6 (gene/pseudogene)): AC50 2511.89 nM; Potency 6309.6 nM; Potency 2511.9 nM; AC50 6309.57 nM
- CYP3A4 (cytochrome P450 family 3 subfamily A member 4): Potency 7943.3 nM; Potency 3162.3 nM; AC50 3162.28 nM; AC50 7943.28 nM
- EHMT2 (euchromatic histone lysine methyltransferase 2): Potency 18887.6 nM
- RAB9A (RAB9A, member RAS oncogene family): Potency 14125.4 nM

Compound: Phenelzine
